Human mastadenovirus F membrane glycoprotein E3 CR1-beta (gene: E3A)
Homo sapiens, Enrichr library Virus-Host PPI P-HIPSTer 2020

Set type: human proteins that interact, or are predicted to interact, with a virus or viral protein
Resource: http://phipster.org/

Genes (335):
CD8B B2M DIRAS3 IGSF21 CDC42 PFAS IGSF6 CD200 PSG7 ERBB2 ESAM MUSK IQUB CD300LG FLT4 HAPLN1 IGSF9 ELAVL1 KAZALD1 RRAS2 CD300A IGSF11 UBQLN3 VWF LYZL4
TP53 SCN3B CCL11 JAM3 VPREB3 MYBPC3 RAB6B ROR2 AMY1A NECTIN2 COL6A6 KIR2DS2 ICOS CCL4L1 CD226 SLAMF7 CCL4 HLA-C KIR2DL3 HMCN1 SMAD3 ITGA1 PSMD4 TREM2 EVL
MFGE8 RERG FCMR CLCN7 LILRB5 ILDR1 TRGV3 SIRPB2 MSN SRC TMIGD2 INSRR VSTM5 MILR1 HLA-DQB2 CLCN2 CD80 KIR2DL2 REM2 CTLA4 NCAN TMIGD1 VSIG2 ROBO1 AMY2A
UNC5C VSIG4 TRA CADM2 RAP2A HHLA2 ITGA4 STAT1 SPACA3 F3 MATN3 FASLG VIT SIGLEC11 MPZL1 SUMO1 IGFBP7 CEACAM21 VSIG1 ICOSLG CCL19 SFN RAD23B LALBA MPZL3
CDK2 MYBPHL CCL8 SPTAN1 NRAS CCL24 AMY2B ROBO3 NECTIN4 PSG5 RRAGC PFDN4 RAB7A ITGA2 UBTD2 LSAMP TNFRSF10B CD244 YWHAQ VARS1 CD300C KIR2DL5B CD300E TREML4 IGSF3
ITGA10 YWHAG PILRB SIGLEC16 JAM2 TAPBPL RAP1A PSG2 CEACAM1 STMN4 TRDC SPAM1 TIMD4 NEDD8 TREML2 RABL2B CD8A INTS6L HLA-B MYBPC2 LYZL2 SIRPD CD4 SLAMF9 RRAGD
SQSTM1 DTX3 HYAL3 A8MT79 PDCD1 SRPK2 IZUMO1 STAT3 VWA1 UBC NPM1 ALPK3 LILRB1 EGFR SIRPB1 KIR2DS1 MOG F5 HYAL4 RAB34 CD101 ERAS CLCN3 CEACAM19 CACNA2D4
CEACAM4 HEPACAM CXCL5 REM1 VSTM2B CSNK2A1 IL1RAPL1 ITGAD THPO UBD KIR3DL1 COL6A1 FCAMR CLCN6 SCN2B VCAM1 ISG15 MPZL2 VSTM1 SLAMF8 LILRB2 BTN3A1 VEGFB BTNL10P CD200R1
GRB2 NPTN RASEF MXRA8 RALA CD79A VWA2 CD79B RAP1B CLCN4 YWHAB CD200R1L CCL3 RS1 PILRA CCL2 UBB HRAS CCL3L1 TARS1 SIGLEC8 SLAMF6 MATN4 LYZL1 YWHAE
RAB13 HLA-H VSIG10 RAB5A NRG2 RAB29 HYAL2 ALPK2 PDGFRL SIGLEC15 PSG11 RASL11A RAB44 SCN1B EPHA4 RAPH1 RAB37 RAP2C UQCRFS1P1 TIE1 CD83 IGSF8 VCP MPZ SUMO2
PLAUR RPS27A CD7 SPACA5 SIGLEC6 TRB UBQLN4 BRCA1 PRNP HLA-DRB1 SCN4B MT-CO2 RASL12 BTN3A2 PTPRB MAG GPA33 NCR1 FGFRL1 VSTM2L RAB9B EZR CEACAM16 KRAS DIAPH1
KIR3DS1 CD274 PIK3R1 CCL14 CLMP NCR2 HAPLN2 COCH FN1 TARM1 EP300 CD300LD TRGC1 TRBC2 YWHAZ HSPA4 COL6A3 COL22A1 KIR3DL2 ARF6 CD3E VSTM4 THY1 CCL16 YWHAH
MATN1 PSME3 BAG3 CALR SIRPA CEACAM18 COL6A5 LY6G6F RRAD COL21A1 VSIG8 CTNNB1 CCL7 LYZL6 TRBV12-3 CD40LG Q6P2N6 ARRB2 BCAM LILRB4 APP RAB5C VEGFA ESR1 ADRB2
LYZ HLA-DMA KIR2DS5 VCPIP1 SPTBN2 KIR2DS3 TTN HLA-A INSR CRTAM
